Organism: Homo sapiens
Source: TFLink, small- and large-scale evidence

Targets (1068):
AAK1, ABCA2, ABCC11, ABCC4, ABHD10, ABHD17C, ABHD2, ABTB2, ACAA2, ACAP3, ACOXL, ACP1, ACSL1, ACTB, ACTN4, ACTR2, ADGRE2, ADGRV1, ADISSP, ADPRM, AFAP1L1, AFG2A, AGL, AGR2, AGR3,
AHNAK, AK3, ALDH3A2, ALG5, ALOX12B, ALOXE3, AMZ2, ANAPC13, ANAPC7, ANGEL2, ANKHD1, ANKHD1-EIF4EBP3, ANKMY2, ANKRD10, ANKRD37, ANKRD63, ANLN, ANXA4, AP1AR, AP1G1, AP2B1, AP2S1, AP4M1, AP4S1, AP5S1,
APEH, APEX1, APH1A, APH1B, ARAP1, ARF1, ARF4, ARF5, ARHGAP27, ARHGAP5, ARHGDIA, ARHGEF3, ARID2, ARL6IP4, ARL8B, ARPC1A, ARPC5L, ARRDC3, ARSK, ASDURF, ASH1L, ASNSD1, ATAD2B, ATE1, ATG4B,
ATIC, ATN1, ATP5ME, ATP5PD, ATP6V0C, ATP6V1E2, AUP1, AVPI1, AZI2, AZIN1, BACE2, BANP, BAP1, BBIP1, BBOF1, BBS2, BCAT2, BCCIP, BEGAIN, BICD2, BLM, BLOC1S6, BMI1, BMP2K, BOD1,
BRAT1, BRCA1, BRD9, BRPF1, BTN3A2, BUB1, BZW2, C15orf61, C19orf12, C19orf38, C1GALT1, C6orf141, CACNB2, CAMLG, CAMTA1, CAPN1, CAPRIN2, CAPS2, CAPZB, CARINH, CCDC163, CCDC171, CCDC59, CCDC71, CCDC78,
CCDC87, CCDC88C, CCNF, CCS, CCT4, CCT6A, CD44, CD9, CDC42BPA, CDC42SE1, CDC73, CDCA2, CDK12, CDK13, CDK5RAP1, CDK8, CELSR3, CEMIP, CENPL, CENPQ, CENPT, CEP135, CEP63, CEP83, CES2,
CFAP20DC, CFDP1, CFL1, CHCHD10, CHCHD4, CHKB, CHLSN, CHRNA7, CHTOP, CIAO2B, CIB2, CINP, CISD3, CITED2, CKAP2, CLCN6, CLDN4, CLDN7, CLN3, CLN5, CLNS1A, CLPX, CLTA, CLUH, CNIH1,
CNPPD1, CNTFR, CNTROB, COA6, COBLL1, COG5, COIL, COL17A1, COLGALT1, COMMD1, COMMD9, COPS5, COPS7A, CORO7, COX19, COX5B, CPSF4, CRACR2B, CRAT, CREB3, CREBZF, CRELD1, CRYBA2, CRYZL1, CS,
CSDE1, CSPP1, CSRNP2, CTBP2, CTDSP1, CTNND1, CTSO, CUL2, CUL5, CXCL2, CYSRT1, DAB2IP, DAG1, DAPK1, DARS2, DAZAP2, DBF4, DBI, DCAF17, DCAF4, DCLRE1B, DCTD, DCTN2, DCTN6, DCUN1D5,
DCXR, DDX21, DDX31, DDX39A, DDX3X, DDX50, DDX51, DDX6, DESI1, DGAT2, DGCR8, DGKA, DHDDS, DHPS, DHX36, DHX8, DIP2A, DIS3L, DIXDC1, DLEU1, DNAJA3, DNAJA4, DNAJB1, DNAJB12, DNAJB9,
DNAJC10, DNAJC21, DNAJC27, DNAJC4, DNLZ, DOCK8, DOLK, DPP8, DRAM1, DRC8, DST, DUS3L, DUS4L, DUSP23, DUSP5, DUSP6, DVL2, DYNC2I1, DYRK1A, E2F8, E4F1, EAF2, EED, EFHC1, EHF,
EIF2AK1, EIF3F, EIF3K, EIF3M, EIF4ENIF1, ELMO3, ELMOD2, EMC4, EMC6, EMC8, EMILIN2, EML6, EMP1, ENOPH1, ENTPD4, ENTR1, EPB41L4A, EPB41L5, EPS8, EXO1, EXOSC3, EXOSC7, EXOSC8, EZH1, FAAP100,
FAAP20, FADD, FADS1, FADS2, FAF2, FAHD1, FAM131B, FAM156A, FAM174C, FAM221A, FANCA, FANCC, FANCI, FARSA, FBXL18, FBXO31, FBXO38, FBXO7, FBXW9, FCHO2, FGD6, FKBP11, FKBP5, FLVCR1, FOSL2,
FOXA2, FOXJ2, FOXM1, FOXP1, FRMD4B, FUT4, FUZ, FXYD3, GAB2, GALNS, GALNT10, GALNT3, GATA2, GBA2, GCA, GCC1, GFER, GFM2, GGNBP2, GID8, GLB1, GLT8D2, GNA13, GNB2, GNPTAB,
GOLGA5, GOSR1, GOSR2, GPBP1L1, GPHN, GPNMB, GRHL3, GRHPR, GRK4, GRK6, GRPEL1, GTF3C2, GTF3C4, GTF3C6, GUF1, H2AX, H2AZ2, H2BC26, H2BC9, H3-3A, H3C1, HACD3, HAGH, HAGHL, HCFC2,
HCN3, HDAC1, HDAC10, HDGF, HECTD4, HERC6, HIPK3, HIRA, HIRIP3, HM13, HMGB1, HMGB2, HMGN1, HMGN4, HMOX2, HNF4G, HNRNPD, HNRNPDL, HNRNPL, HNRNPUL1, HNRNPUL2, HNRNPUL2-BSCL2, HOXA10, HOXA13, HOXA9,
HRAS, HROB, HSP90AB1, HSPA4, HSPA5, HSPA9, HTRA2, HYAL3, ICE1, IDI1, IDNK, IFIH1, IFT122, IFT88, IGF2BP3, IGFL4, IL20RA, IMMT, IMPACT, INCA1, INO80D, INO80E, INSIG1, IP6K2, IPO4,
IQCB1, IRF2BP2, IRF6, ISG15, ISOC2, ISY1, ITGA3, ITGA6, ITGAV, ITGB5, ITGB8, ITSN1, IZUMO4, JARID2, JKAMP, JMJD4, JMJD7, KALRN, KANK1, KANSL1, KAT5, KATNA1, KCMF1, KCNC4, KCNK1,
KCTD2, KCTD3, KCTD9, KDM5B, KDM6B, KIAA1328, KIF22, KIF3A, KIF9, KLC2, KLF6, KLF7, KLHDC1, KLHDC2, KLHL18, KLHL35, KLHL7, KLHL8, KMT5C, KNL1, KRT8, KTN1, L3HYPDH, LAMA3, LAMB2,
LAMC2, LAMP1, LAMTOR4, LAPTM4A, LARP1, LIMD1, LIMS1, LIN9, LIPT2, LMNTD2, LONP2, LPCAT3, LRATD2, LRIG2, LRP2BP, LRP3, LRRC1, LRRC14, LRRC56, LRRK1, LSS, LTAP1, LTBP3, LTC4S, LY75,
LYRM2, LYSET, MAML3, MAN1A2, MANF, MAP1LC3B, MAP3K14, MAP4K1, MAPDA, MAPK14, MARS2, MATCAP2, MBD4, MCF2L, MCM7, MCOLN1, MDN1, MEF2D, METTL25, METTL3, METTL6, METTL8, MFSD1, MITD1, MKS1,
MMACHC, MMP11, MOB3A, MON2, MPLKIP, MPZL1, MRGBP, MRM3, MROH8, MRPL1, MRPL15, MRPL30, MRPL36, MRPL40, MRPS2, MRPS23, MRPS27, MRPS6, MSMO1, MST1, MTA2, MTG2, MTHFD2L, MTHFR, MTMR11,
MTRNR2L8, MUS81, MXD3, MYBBP1A, MYH10, MYO10, MYO19, MYO5C, MYO9A, MYORG, NAA25, NAA80, NACA, NADK, NAGA, NAPEPLD, NAPRT, NASP, NBR1, NCOR1, NDRG2, NDRG3, NDST1, NDUFA10, NDUFA13,
NDUFA5, NDUFAF4, NDUFB9, NDUFS3, NEDD4L, NEIL3, NEK8, NEK9, NEMF, NEMP2, NETO2, NEURL4, NFE2L2, NFIB, NFKBIA, NFU1, NLE1, NMD3, NME1, NME2, NMRAL1, NOC4L, NOP14, NOSIP, NPDC1,
NR2F2, NRP2, NSA2, NSMCE2, NSRP1, NUB1, NUBPL, NUCB2, NUDCD2, NUDT22, NUDT6, NUP188, NUP98, NUTF2, NXT1, OAT, OCLN, ODC1, ONECUT2, OPA3, OPLAH, ORC6, OSBPL9, OSGEP, OXSR1,
PAAF1, PAK6, PALD1, PANK1, PARP16, PARVB, PCBD2, PCDH1, PCIF1, PCYT1A, PDCD5, PDCD7, PDE4D, PDHB, PELP1, PFDN4, PFKFB3, PGAM1, PGRMC2, PHF3, PHF5A, PHF7, PIERCE1, PIF1, PIK3C2A,
PIK3R2, PIMREG, PIWIL4, PKNOX1, PLA2G2A, PLA2G4B, PLA2G6, PLEK2, PLEKHG2, PLEKHG3, PLEKHJ1, PLK4, PLSCR4, PMPCA, PNMT, PNPLA3, PNPLA6, PNPLA8, POC5, POLB, POLD3, POLM, POLR1B, POLR2L, PPIL6,
PPP1R35, PPP2R3B, PPP2R5B, PPP3R1, PPP4R3B, PRC1, PRCC, PRDM1, PRDM11, PRDX5, PRELID3A, PRKAG2, PRMT9, PRR12, PRR15, PRR7, PSAT1, PSD, PSEN1, PSENEN, PSMB7, PSMC2, PSMC3IP, PSMD14, PSMG1,
PSPH, PSTPIP2, PTCD1, PTMA, PTPA, PTPMT1, PTPRA, PTPRB, PTPRG, PTS, PUF60, PUM2, PUSL1, PXYLP1, PYCR2, PYM1, QPCTL, R3HDM2, RAB1A, RAB40C, RABGGTB, RACGAP1, RAD23A, RAD51, RAD51AP2,
RAD52, RALB, RANBP2, RANBP3, RARA, RASA1, RASSF1, RASSF7, RAVER1, RBBP4, RBBP8, RBL2, RBM22, RBM27, RBM34, RBM6, RCC1, RCN1, REPIN1, RER1, RETREG2, REX1BD, REXO4, RFX1, RHEB,
RHOQ, RHOT2, RILP, RIMOC1, RMC1, RMDN1, RMP64, RNF123, RNF13, RNF130, RNF217, RNF32, RNH1, RO60, RPL23A, RPL32, RPL7L1, RPLP0, RPN2, RPS14, RPS18, RPS23, RPS3, RPS6KB1, RRM2,
RRP12, RTKN, RTN4, RUSC2, RUSF1, S100PBP, SCAMP2, SCARB1, SCARB2, SCFD1, SCNN1A, SCRIB, SDCBP2, SEC22C, SEC61G, SECISBP2, SEH1L, SENP6, SENP8, SEPTIN2, SERP1, SERPINB8, SESN1, SESN3, SET,
SETD1A, SF3A2, SGK2, SGO1, SH2D5, SH2D7, SH3PXD2B, SH3RF1, SH3TC2, SH3YL1, SHOC2, SIPA1L3, SKIC3, SKIDA1, SLC11A2, SLC12A8, SLC12A9, SLC16A13, SLC16A9, SLC18B1, SLC1A5, SLC25A39, SLC25A6, SLC26A11, SLC2A8,
SLC33A1, SLC33A2, SLC35C1, SLC36A1, SLC38A6, SLC3A2, SLC41A2, SLC46A1, SLC4A7, SLC5A3, SLC60A2, SLC7A6, SLCO4A1, SLF2, SLTM, SMAD1, SMARCA4, SMARCAD1, SMC2, SMPD2, SMPDL3A, SMYD5, SNAP47, SNIP1, SNRNP200,
SNRPD2, SNRPD3, SNX4, SOCS3, SPC24, SPPL3, SPRY1, SRI, SSC4D, SSH3, ST3GAL1, ST3GAL4, STARD10, STARD7, STEAP1, STPG4, STRIP1, STT3B, STX10, STX4, SUCLG1, SUGCT, SULT1A1, SUPT16H, SUPT3H,
SYMPK, SYN2, SYNCRIP, SYNJ2, SYNRG, TAB2, TACC1, TACC3, TAF10, TAF5L, TAF7, TAGLN2, TATDN1, TBC1D8, TBK1, TECPR2, TEDC2, TENT4A, TESK1, TEX264, TFAP2A, TFR2, THAP4, THAP5, THEM6,
THUMPD1, TINAGL1, TLN1, TM2D1, TM4SF1, TM9SF1, TMBIM6, TMC6, TMCO1, TMCO4, TMED1, TMEM109, TMEM117, TMEM131, TMEM134, TMEM147, TMEM165, TMEM167B, TMEM170A, TMEM175, TMEM18, TMEM200A, TMEM200B, TMEM219, TMEM223,
TMEM268, TMEM52, TMEM62, TMEM69, TMPPE, TMSB10, TMUB1, TMX1, TMX2, TNFRSF10D, TNFSF9, TNKS, TNPO1, TNPO3, TNS3, TOLLIP, TOMM5, TOR1B, TPGS2, TPI1, TPM4, TPP2, TPRN, TPT1, TRABD2A,
TRAF4, TRAM2, TRAP1, TRAPPC1, TRAPPC5, TRAPPC9, TRIM35, TRIM4, TRIM62, TRIP13, TRIP6, TRMT112, TRMT2A, TRMT5, TRMT61A, TRMU, TRPT1, TSLIG1, TSN, TSNAX, TSNAX-DISC1, TSPAN4, TSPO, TSSK6, TTC9C,
TTF2, TTI2, TTPAL, TUBB, TUBB4B, TUBD1, TUBGCP6, TXNDC11, TXNDC5, TXNL4A, TXNRD2, TYK2, TYW2, U2AF1L4, UBAP2L, UBE2D2, UBE2D3, UBE2H, UBE2M, UBQLN1, UBXN2A, UCHL5, ULK3, UNC13D, UQCR11,
UROS, USF1, USF3, USP21, USP22, USP47, VCP, VDAC2, VEGFA, VEZT, VOPP1, VPS35, VPS37C, VPS52, WASHC2C, WASHC5, WASL, WDR11, WDR27, WDR35, WDR37, WDR43, WDR48, WDR74, WDR75,
WDR87, WEE1, WWP2, XRCC6, XYLT2, YAP1, YARS1, YIPF7, YTHDC1, YWHAB, YWHAZ, ZBED4, ZBTB1, ZBTB25, ZC3H4, ZCWPW2, ZDHHC21, ZDHHC3, ZFP36, ZFP90, ZMAT5, ZNF138, ZNF165, ZNF280D, ZNF3,
ZNF367, ZNF436, ZNF48, ZNF581, ZNF621, ZNF629, ZNF639, ZNF646, ZNF668, ZNF688, ZNF70, ZNF76, ZNF768, ZNF770, ZNF775, ZNRF2, ZYX, ZZZ3

Transcription factor: FOXD2 (forkhead box D2)
